# oculocutaneous albinism type IV

Organism: Rattus norvegicus
Source: Rat Genome Database disease ontology annotations
Evidence codes: ISO sequence orthology

An oculocutaneous albinism that has material basis in an autosomal recessive mutation of the SLC45A2 gene on chromosome 5p13.2.

Genes annotated directly (2):
- Slc45a2 (solute carrier family 45, member 2): ISO from CTD; ISO from OMIM; ISO from ClinVar PMID:14722913; 1 more
- Mitf (melanocyte inducing transcription factor): ISO from ClinVar PMID:25741868

Identifier: DOID:0070098
Synonyms: OCA4; oculocutaneous albinism type 4
Parent terms: is a Nonsyndromic Oculocutaneous Albinism
